Presubiculum
Mus musculus, Enrichr library Allen Brain Atlas

Set type: genes expressed above or below the brain average in a brain structure
Resource: http://www.brain-map.org/

Up-regulated or higher (508):
Grp, Aacs, Abca8b, Abcb7, Abhd14b, Abhd15, Acot1, Acot12, Acot8, Actrt2, Adam20, Adam29, Adcy8, Adgra2, Adgra3, Adgrf4, Aebp1, Agpat2, Akap3, Alk, Alox15, Aloxe3, Amn, Ankrd17, Ankrd22,
Apoa5, Arhgap28, Arhgap30, Arhgef16, Arhgef7, Arl11, Arsb, Arsi, Arx, Astl, Atf7, Atp10a, Atp10b, Atp12a, Atp5mc1, Auts2, Axin1, Axl, Bcl11a, Bgn, Bmp4, Bpifa2, Brd9, Btn2a2, C10ORF35,
C12ORF57, C16ORF70, C1d, C2, C3ar1, C7ORF62, C9ORF43, Ca12, Calcrl, Capn13, Cpb2, Castor2, Casz1, Catsperb, Catsperg2, Cav1, Cbln3, Cbln4, Ccdc158, Ccin, Cckbr, Ccl4, Ccn2, Ccnd3, Cd300lf,
Cd44, Cd6, Cd93, Cdc25b, Cdc25c, Cdh16, Cdh20, Cdh9, Cdrt4, Cel, Cep350, Ces4a, Chd1, Chl1, Chrd, Chrna5, Ciita, Cip2a, Ckap2, Cldn1, Clec12a, Clstn2, Cnga1, Cnn1, Cnot7,
Cntnap4, Cobll1, Col19a1, Col1a1, Col23a1, Col5a1, Colec12, Cox4i2, Cpt1c, Cr1l, Creb5, Crx, Cryzl1, CSHL1, Csrnp2, Cstf3, Cth, Ctsg, Cxcr4, CYP2F1, Cytip, Dab1, Dab2ip, Dapl1, Ddit4l,
Ddx3y, Depdc1b, Dgkk, Dhtkd1, Dkk3, Dok5, Dppa2, Dsc3, Dse, Dsg2, Dtx1, Dus1l, E2f8, Edar, Edn1, Efcab7, Efemp1, Efna1, Efnb1, Egfl6, Egfr, Eif4e3, Elf1, Enoph1, Entpd8,
Hlf, Epha4, Epha5, Etv2, Exph5, Extl1, F3, Fam13c, Fam180a, Fbln1, Fbln2, Fcer2a, Fcgrt, Fiz1, Fn1, Foxd1, Frem2, Fyb2, Fyco1, Gabra5, Garin1b, Gata3, Gcm2, Gdpd3, Gemin4,
Gjd4, Gli3, Glis3, Gmpr2, Gnpnat1, Gosr1, Gpc4, Gpd2, Gpr141, Gpr161, Gpr33, Gpr65, Gps2, Grm2, Gtf2h4, Guca1a, Guca2a, Haao, Hdac5, Heca, Hic1, Higd1c, Hnrnpk, Hs6st3, Hsd11b2,
Hsd17b6, Htr1a, Ier5, Ifi35, Igsf6, Il1r1, Il1rapl2, Il24, Ilf2, Iqcf5, Irx6, Itgb7, Itih2, Itih5, Kat14, Kcnc4, Kcng3, Elk3, Kctd19, Kctd2, Khdrbs2, Khdrbs3, KIAA1598, KIAA1804, Kif23,
Kiss1r, Klf5, Knl1, Krt8, Lat, Lcn6, Lct, Ldlrap1, Lhx2, Lhx4, Lins1, Lipk, Lipm, Llph, LOC102723545, Loxl2, Loxl4, Lpcat3, Lrrc25, Lrrc39, Lrrc56, Lrtm1, Lyg1, Lyst, Mad2l1bp,
Mamstr, Mapk3, Marchf3, Mcm6, Mdp1, Med12, Megf8, Mios, Mkln1, Mmp8, Mocs3, Mrc1, Mrpl55, Mrps31, Msr1, Myadm, Myl2, Myoc, Myom1, Ncald, Necab1, Nedd9, Nemp2, Neurod6, Nfix,
Nfkbil1, Nkap, Nlrp6, Nmd3, Noazfp, Npl, Npy1r, Nr1h3, Nr3c1, Nr3c2, Nr4a2, Nrp1, Nt5c1b, Nt5c2, Nudcd3, Nxph3, Olfm4, Olfml1, Opn1sw, OR11L1, Id3, Or1m1, Or4d5, Or51s1, Or5ar1,
Or6a2, Or6n1, OR8H1, Os9, Osbpl11, P2rx1, P2ry6, Pa2g4, Pabpc5, Pabpn1l, Palmd, Parp14, Parvg, Pask, Pbx2, Pcdhb12, Pdk1, Pdlim5, Pex12, Pggt1b, Pgm2, Pgm5, Pigw, Pinx1, Pitx2,
Pitx3, Piwil4, Pkhd1l1, Plch1, Plekhn1, Ccn3, Pms2, Pnrc2, Podnl1, Pou4f2, Pou5f1, Pou5f2, Ppp1r13b, Ppp1r17, Ppp1r3b, Ppp4r3b, Prdm5, Prf1, Prg2, Prlhr, Prox1, Prrg4, Prss58, Psd3, Psmc3,
Psph, Ptcra, Ptger4, Ptgis, Pth1r, Pth2r, Ptpn7, Ptprk, Ptpru, Pxdn, Pxmp2, Pygl, Rab8b, Rag1, Rai14, Rai2, Rassf7, Rbl1, Rbm14, Rbm6, Reg4, Rgn, Rgs18, Rhbdd3, Rhbg,
Rhcg, Rhoh, Ripply2, Rnase10, Rnf111, Rnf43, Rogdi, Rph3al, Rpl22, Rras2, Rspo2, Rxfp1, Rxfp2, S100g, SAA2-SAA4, Sall1, Samd7, Satb1, Sbf1, Scaf11, Scnn1a, Serping1, Sfrp5, Sgcd, Shprh,
Sinhcaf, Siral2, Six5, Slamf1, Slc17a3, Slc25a43, Slc25a44, Slc25a47, Slc26a1, Slc26a11, Slc26a4, Slc30a8, Slc34a2, Slc35f1, Slc38a11, Slc6a12, Slc6a18, Slc8a1, SLCO1A2, Slmap, Smpdl3b, Snai2, Snrnp27, Snrnp40, Sobp,
Sorbs1, Sp110, Spaca1, Spata19, Spatc1, Spib, Spint1, Spns2, St3gal1, St6galnac3, Stab1, Stag1, Sun5, Syce2, Taar9, Tacc3, Tap2, Tbc1d7, Tceal5, Tcf4, Tchhl1, Tecta, Terf2, Terf2ip, Tex13a,
Tgif2lx1, Thbd, Thbs4, Thra, Tle1, Tle3, Tle4, Tmc6, Tmeff1, Tmem100, Tmem138, Tmem200a, Tmem221, Tmem236, Tmem44, Tnfaip8l3, Tnfsf15, Tnrc6c, Top2b, Tox, Trhde, Trib2, Trmt9b, Trpc4, Trps1,
Trpv6, Tshz2, Tslp, Txndc2, Ube2l6, Ubxn2b, Uncx, Ushbp1, Usp10, Vcam1, Vezf1, Vip, Vkorc1l1, Wdr36, Wfdc8, Wfs1, Wtip, Xrcc3, Ykt6, Zbtb16, Zc3h14, Zfp560, Zfp593, Zfp64, Zfp90,
Zfpm2, Zic3, Zkscan17, ZNF449, ZNF729, Zp2, Zpld1, Zswim3

Down-regulated or lower (442):
Ube2o, Ubl4a, Msh5, Zfhx3, Hexim2, Aen, Scn10a, Bpnt2, Nrg4, Epha8, Wdfy4, Sh2b2, Fibp, Xcl1, Entpd2, LOC101929469, Tbx2, Tbc1d10c, Gpx2, Tm9sf4, Traf5, Timm23, Tmem67, Lyrm4, Jam2,
Tssk4, Cyb5d1, Amy2b, Nsun4, Or2b11, Iqcj, Prdx5, Slc72a1, Tjp3, Fanci, Tmem196, Rit1, Elovl5, Cxcl3, Nodal, Ndufb4, C14ORF80, Dnajb4, Slc38a10, Iscu, Maob, Kti12, Fcamr, Gnb3, Ric8b,
Rassf6, Hadha, Adhfe1, Plbd2, Arvcf, Immt, Fggy, MGC50722, Rassf4, Lrig1, C1ORF174, Gtf2ird1, Zmpste24, C3ORF20, Cldn12, Lss, Glra1, Tpcn2, Orai1, Vasp, C22ORF23, Lrrc8c, Gtf3c5, Rassf8, Plcb4,
Qtgal, Atg9b, Senp5, Cdkl1, Pgrmc2, Isoc1, Jkamp, Jak3, Pgpep1l, Ltc4s, C20ORF141, Plb1, Hadhb, Farsa, Nap1l4, Nhlrc2, Ranbp17, Srsf1, Dnmt3a, Steap2, Pappa2, Ube2t, Prpsap2, Aknad1, Trim39,
Slc7a10, Snrnp48, Art3, Scamp3, Clca2, Srd5a3, Upk3b, Plaat1, Stx16, Thumpd2, Itgav, Penk, Fpgs, Arhgap36, Scg2, Ppp4r1, Ccm2, Ctnnal1, Eif3f, C14ORF166, Gpr75, Tasp1, Ndufaf1, P2ry14, Adamts18,
Gtf3c6, TAS2R16, Pld5, Hmga1, C1ql4, Dclre1b, Rala, C9ORF69, Ostc, Myh10, Mbd4, Robo1, Arhgef40, Slc25a25, Drc7, Pcsk6, Pym1, Cdr2, Sfrp2, Acly, Ppm1n, Zbtb7b, Haus2, Marchf8, Aatf,
Mbip, Lbx1, Lrp2bp, Ufsp1, Prkca, Kif3a, Slc61a1, Plk3, Cebpg, Etfrf1, Pkn2, Slc6a11, Psmg2, Tmem41b, Klhl9, Cacng4, Ntaq1, Mmp7, Col15a1, Klhdc9, Abcc2, Nme5, Tfe3, Tkt, Zfp423,
Fchsd1, Ythdc1, Nit2, Klhl29, Dach2, Fmnl3, Pglyrp2, Spata20, Fhdc1, Nenf, Zfhx4, Tonsl, Tbc1d23, Arl10, Vat1, Pik3r4, Fig4, Slc25a17, Mtor, Got1l1, Gpr107, Prkch, Sox5, Hgs, Akr1b10,
Agrn, Tfpi, Rag2, Blvra, Nfatc1, Sufu, Enpp4, Mesd, Tmf1, Nfatc2, Il22ra1, Sc5d, Nanos1, C17ORF80, Neil1, Itfg2, Mmel1, Kif13a, Gpr153, Tm2d2, Metrn, Dgcr2, C15ORF26, Bank1, Susd2,
Kash5, Plekhm3, Sirt4, Isl1, Mmp13, Slbp, Fam78b, Derl3, Folr2, Gkap1, NAT6, Cdc50b, Prdm4, Zbtb8os, Drd2, Stambpl1, Klk6, Ankfn1, Cyld, Atox1, ZNF266, Bbs5, Polr2b, Sox15, C9ORF85,
Vapa, Dydc2, B4galnt2, Pacc1, Cst8, Hoxb6, Veph1, Ccl11, Atxn7l2, Ehd2, Chodl, Cat, Abt1, Batf, Uts2, Ppp1r3f, Fads3, Meox2, Dct, Timcc, Dhrs13, Mrps2, Oasl2, Fam170b, Lmcd1,
Man1b1, Eif4ebp3, Zfp462, Praf2, S100b, Prkar2a, Ghrl, Ano10, Dennd2c, Mgarp, E2f3, Trim56, Ltbp3, Rgs6, mt-Nd3, Haus4, Poldip3, Efhc2, Cpsf2, Sigirr, Plg, C19ORF57, Sorcs1, Gimap4, Tigd4,
Mrpl19, Nanos3, Pcyox1l, Myo10, Copg2, Tfap2d, Fam81b, Zfp1, Myc, Zfp521, Phlpp2, Letm2, Cdr2l, Zfp503, TNFRSF10A, Fcf1, Dnajc24, Oxsr1, Ngrn, Psma6, Abca7, Ap1ar, E4f1, Lpcat1, Gpx3,
Hlx, Iars2, Ralb, Slc1a6, Cep120, Trip11, Lrch1, Asb7, Hacd1, Mmp15, Slc25a34, Hmgb4, Zfp608, Apba3, C2ORF44, Hpcal1, Mxd3, Peg10, Ubr4, Lingo4, Bmx, Itgam, Lancl3, Cpne1, ZNF444,
Ccr6, Dgat1, Hes3, Lrrc27, C14ORF119, Slc5a12, Gjb1, Dscam, Fam20c, Dnajc25, Adam11, KIAA1377, Zbtb7c, Actr5, Mab21l2, Lpin1, Grhl2, C14ORF169, Tbk1, Top3a, H1f3, Tnn, Golgb1, Txndc8, Panx1,
Tmc4, Ctdp1, Spag7, Wnt2b, Musk, Phactr4, Gabrq, Apc2, Zfand2a, Bcl2, Lipt2, Cox19, Hapln2, Tgds, Antkmt, Abhd4, C11ORF53, Cdh4, Rhoc, Cep164, Ccndbp1, Avil, C16ORF58, Ppp4c, Cacng5,
Ech1, Tmco1, Itgb1bp1, Nucb1, Trim26, Cdk5, Plin3, Tll2, Kctd20, Sgo2a, Rrad, Foxj1, C16ORF54, Chst7, Actl6a, Cul4b, Pdcl3, Col16a1, Zdhhc22, Ptpn22, Klhl1, Vars1, Tapbp, Rab37, Tead4,
Spr, Slc45a4, Bmp10, Fastkd2, Pde8a, Paqr5, Dnlz, Lin28b, Gabrg1, Tektl1, Dck, Lsm3, Noc3l, Atp11c, Pla2g6, Rpp30, Nrip2
